Abnormal Channel Response MP:0003484
Mus musculus, Enrichr library MGI Mammalian Phenotype Level 4 2024

Set type: genes associated with a phenotype
Resource: http://www.informatics.jax.org/

Genes (26):
Cacna1h, Trpm1, Kcnj8, Kcnmb2, Kcnip3, Arpp21, Kcna2, Scn11a, Dpp6, Kcnd2, Kcnma1, Abcc9, Cacna1a, Trpm7, Scn2a, Glra1, Cacna1g, Gnao1, Bace1, Cacnb3, Ptpre, Cacna1b, Nalcn, Slc8a3, Cacna1e,
Chrna3
